# GO0006878 cellular copper ion homeostasis

Organism: Mus musculus
Source: miEAA, miRWalk GO mature

microRNAs (17):
- mmu-miR-124-3p
- mmu-miR-135a-5p
- mmu-miR-149-5p
- mmu-miR-15a-5p
- mmu-miR-16-5p
- mmu-miR-17-5p
- mmu-miR-181a-5p
- mmu-miR-20a-5p
- mmu-miR-223-3p
- mmu-miR-26a-5p
- mmu-miR-301b-3p
- mmu-miR-340-5p
- mmu-miR-425-5p
- mmu-miR-541-5p
- mmu-miR-758-3p
- mmu-miR-7b-5p
- mmu-miR-9-5p
